Organism: Drosophila melanogaster
Source: Gene Ontology annotations
Aspect: biological process
Evidence codes: IDA direct assay

Genes annotated directly (1):
- Dsk (Drosulfakinin): involved in, IDA PMID:17632121

Further genes annotated to more specific terms (3):
- Ms (Myosuppressin)
- Nox (NADPH oxidase)
- Tk (Tachykinin)

GO term: regulation of smooth muscle contraction
Any process that modulates the frequency, rate or extent of smooth muscle contraction.
Identifier: GO:0006940
Parent terms: is a regulation of muscle contraction
Regulates: regulates smooth muscle contraction
Child terms with annotated genes: regulation of hindgut contraction (1); negative regulation of smooth muscle contraction (1); positive regulation of smooth muscle contraction (2)
